# NEXN

Organism: Homo sapiens
Source: Enrichr library BioPlex 2017
Set type: proteins that physically interact with the named protein or belong to its complex
Resource: http://bioplex.hms.harvard.edu/

Genes (13):
- ACTR10 (actin related protein 10)
- PPP1R9A (protein phosphatase 1 regulatory subunit 9A)
- ACTB (actin beta)
- CPVL (carboxypeptidase vitellogenic like)
- FBXO46 (F-box protein 46)
- LIMA1 (LIM domain and actin binding 1)
- FBXO34 (F-box protein 34)
- MYO1B (myosin IB)
- ANK3 (ankyrin 3)
- GSN (gelsolin)
- ACTA2 (actin alpha 2, smooth muscle)
- ACTBL2 (actin beta like 2)
- MYO1D (myosin ID)
